Organism: Homo sapiens
Source: miEAA, miRTarBase mature

microRNAs (13):
hsa-miR-509-3-5p, hsa-miR-541-5p, hsa-miR-331-3p, hsa-miR-4655-3p, hsa-miR-1184, hsa-miR-124-3p, hsa-miR-544a, hsa-miR-4418, hsa-miR-6803-3p, hsa-miR-7156-3p, hsa-miR-4469, hsa-miR-125b-5p, hsa-miR-509-5p

microRNA set: ZNF483
